# positive regulation of integrin activation

Organism: Mus musculus
Source: Gene Ontology annotations
Aspect: biological process
Evidence codes: IC inferred by curator; IDA direct assay; IEA electronic annotation; IMP mutant phenotype; ISO sequence orthology; ISS sequence or structural similarity

Any process that activates or increases the frequency, rate, or extent of integrin activation.

Genes annotated directly (7):
- Cd24a (CD24a antigen): acts upstream of or within, IDA (positively regulates integrin activation) PMID:10601245; IMP (positively regulates integrin activation) PMID:10601245; IDA PMID:7534304
- Cxcl13 (C-X-C motif chemokine ligand 13): involved in, IDA PMID:15972452
- Foxc2 (forkhead box C2): involved in, IC PMID:18579532
- Pcsk5 (proprotein convertase subtilisin/kexin type 5): involved in, ISO
- Piezo1 (piezo-type mechanosensitive ion channel component 1): involved in, ISS; ISO
- Plek (pleckstrin): involved in, IMP PMID:19190246
- Rap1b (RAS related protein 1b): involved in, IEA

Genes annotated directly: involved in, IEA; ISO (4):
Fermt1, Fermt2, Rasip1, Skap1

Further genes annotated to more specific terms (2):
- Cdh17 (cadherin 17)
- P2ry12 (purinergic receptor P2Y, G-protein coupled 12)

Identifier: GO:0033625
Synonyms: positive regulation of integrin complex activation
Parent terms: is a positive regulation of protein-containing complex assembly; is a regulation of integrin activation
Regulates: positively regulates integrin activation
Child terms with annotated genes: positive regulation of integrin activation by cell surface receptor linked signal transduction (2)
